microRNA set: mir-128
Organism: Rattus norvegicus
Source: miEAA, miRBase Family precursor

microRNAs (2):
rno-mir-128-1, rno-mir-128-2
